Organism: Drosophila melanogaster
Source: Alliance of Genome Resources curated wild-type expression
Further genes annotated only to more specific terms: 476

Genes expressed here (8):
- vn (vein): (embryonic stage 16, RNA in situ) PMID:8824589
- zfh1 (Zn finger homeodomain 1): (embryonic stage, immunohistochemistry) PMID:1680377
- Socs36E (Suppressor of cytokine signaling at 36E): (embryonic stage 11, RNA in situ) PMID:19217429
- Stat92E (Signal-transducer and activator of transcription protein at 92E): (embryonic stage 10, RNA in situ) PMID:19217429; (embryonic stage 11, RNA in situ) PMID:19217429
- Mhc (Myosin heavy chain): (embryonic stage 16, transcript expression) PMID:2549511
- jhamt (juvenile hormone acid methyltransferase): (embryonic stage, RNA in situ) PMID:22115527
- wupA (wings up A): (embryonic stage 12, RNA in situ) PMID:14718563; (embryonic stage 13, RNA in situ) PMID:14718563; 1 more
- how (held out wings): (embryonic stage 17, in situ reporter) PMID:9169854; (embryonic stage 16, in situ reporter) PMID:9169854; 1 more

Structure: visceral muscle cell
Muscle cell of a muscle that moves the viscera, usually with a peristaltic or compressing function, and has only one or, commonly no attachment to the body wall. Visceral muscles differ from somatic muscles in several respects: adjacent fibers are held together by desmosomes, each fiber is uninucleate and the contractile material is not grouped into fibrils but packs the whole fiber. The visceral musculature comprises musculature of the intestine, reproductive system and circulatory system (Miller, 1950). The circular fibers derive from a bilaterally symmetrical band of mesodermal cells extending continuously throughout most of the germ band. The longitudinal fibers derive from clusters of mesodermal cells which appear during stage 12 at the posterior end of the embryo and migrate anteriorly.
Identifier: FBbt:00005070
Parent terms: is a muscle cell
Child terms with annotated genes: larval visceral muscle cell (431); adult visceral muscle cell (34); hindgut muscle cell (2); visceral muscle fiber (74); embryonic visceral muscle cell (11); midgut muscle cell (8); foregut muscle cell (3)
